# ZNF736 (zinc finger protein 736)

Organism: Homo sapiens
Source: ChEA3 tissue library, endocrine glands
Content: genes co-expressed with the factor in samples of this tissue

Co-expressed genes (300):
ZNF84, ZNF91, ATOSA, TULP4, ERVW-1, BAZ2B, SETX, B4GALNT2, SMG1P1, ITSN2, TRMT44, KDM4C, PCM1, CAPN7, DOP1A, NSD1, MAP3K1, BIRC6, APOL4, KMT2C, LRIG3, HECTD4, MYO9A, HERC1, MDN1,
LRRC37A4P, HLA-DPB2, INO80D, CAPS2, AP000769.1, DMXL1, ZNF772, ALMS1, AKAP13, MYCBP2, UTRN, CPLANE1, CRYBG3, KIAA0825, SPTLC3, EPC1, RP11-124L9.2, N4BP2, ZNF354B, STK33, ANKRD20A19P, RALGAPA2, RBM5, LCLAT1, ZNF727,
RP11-317B17.4, CARINH, MKRN5P, UBE3A, PPP6R3, FBXO25, MON2, TRRAP, SLC2A3P2, NBPF12, ZNF471, TSGA10, KIAA1671, RELCH, MTR, DMTF1, RUFY3, ARID1B, AC104058.1, CUBN, RP11-106E7.1, CMYA5, SCAF8, CHD6, ZNF721,
DDHD1, CTD-2553L13.7, NKTR, ALG13, DENND4C, ERCC6, ZNF808, CDK13, VPS13D, MYO5C, TASOR2, MDM4, SNX18P3, CFAP69, CEP192, RP11-848G14.5, KMT2A, TET2, ULK4, RP11-1023L17.1, CENPC, HMGN2P28, CFLAR, TIGD1, MED13L,
ZNF676, NDUFA3P2, AKR1B15, CEP128, SPG11, RIC1, GTF2IRD2B, SYNE2, UHRF2P1, RANBP2, ZNF140, PRTG, ITGA9, TAF1, CFAP70, RPL17P17, ALPK1, TMF1, GOLGB1, VPS13C, BMP2KL, NMNAT1P1, UBN2, ZNF507, HTR1DP1,
AC124312.1, TNRC6B, USP34, SLFN11, ZNF782, REV1, DNM1P47, NCOR1, AF131215.1, N4BP2L2, ANKRD36, LRIG2, CCDC7, TOGARAM1, NOPCHAP1, LCOR, LRBA, SORL1, REL, KANSL1, EPB41L5, BPTF, SASH1, GPCPD1, DNAI4,
FSIP2, NDUFB4P6, HECTD1, SMAD2, FBXO15, RP11-320P11.1, LRRC37A3, RALGAPA1, RBM33, SMG1P5, BLTP1, RP1-3E10.2, CLUHP3, ELF2, ZNF250, DDX17, ATXN1, SLC5A3, ANKRD36C, GAPDHP39, FCRL5, RABGAP1, RAB11FIP1P1, SNRK, DOCK11,
ATP9B, RASEF, BRWD1, INTU, SMG1P3, PATJ, AC024560.3, RIMBP3, NBPF9, POLR3DP1, PBRM1, AFF1, NPIPB4, ZNF460, NAV2, COL14A1, FRK, RNF144B, LRRC37A2, EPHA3, USP54, FAM184A, IQUB, DUXB, MAGI3,
ADGB, STOX2, SMG1, ADGRD1, ACOT11, EFHC1, MLLT10, NF1, UBE2CP1, MACF1, C1QTNF7, KANK1, ADAM32, RBM12B, ZNF532, FER, RAPH1, DOCK1, ZCCHC7, CCDC148, NR3C2, DOCK3, RPAP2, EFCAB13, CYP51A1P3,
NFIB, MCTP2, SHPRH, RGPD6, BICRAL, TNKS, CC2D2B, RP11-437B10.1, UBR3, WDR19, DNAH6, RP11-162G10.1, MAGI1, CDC14A, PDE7A, NTRK2, RABGAP1L, FMR1, KDM6A, FAT4, STARD13, AFDN, ZC3H11D, ANKRD36B, COL4A3,
ZNF407, SPEN, YBX1P3, NAB1, ZBTB20, RREB1, APBB2, RAPGEF2, CEP350, TEX9, ZMYM4, AP000347.2, CDCA4P1, DYNAP, NOTCH2NLA, FNTA, AC003989.4, PHB1P6, FBXL2, MPDZ, FNDC3A, VSIG10, LRIG1, GTF3C1, RP11-220I1.4,
ZFP62, PRDM2, ZNF462, CHMP4BP1, SLC68A2P, AC008072.1, PHB1P2, KIAA1328, GLG1, ZNF571, ARFGEF1, FAM228B, PTPRM, ATF7IP, TRIM2, ZMYM2, RP11-147L13.7, OCLN, ARAP2, RP11-632K20.7, PIK3R4, CTD-2007H13.1, AC005042.2, ZNF608, RP11-342L8.2
